Transcription factor: FERD3L (Fer3 like bHLH transcription factor)
Species: Homo sapiens
Database: ChEA3 tissue library, lymphatic
Content: genes co-expressed with the factor in samples of this tissue

Co-expressed genes (300):
KRT8P47, PYGL, CHSY3, RP11-98F19.1, CH17-13I23.3, RP11-241F15.7, SNAPC5P1, OR14A2, RP11-32B5.5, RP11-294C11.10, RP11-788A1.1, SMARCE1P7, OR2A42, NOS2P4, RP11-576N17.2, NBPF4, MOXD2P, RP11-495P10.9, GIMD1, IGLVVII-41-1, AC114737.3, AC005255.3, ANKRD20A9P, OR5BR1P, ZNF883,
OR9G2P, RP11-506K19.1, OOSP1, FAM187B2P, OR5BB1P, LAP3, LY6G6E, OR5AK2, CCDC175, ALDH3B1, GTF2IP8, RFPL1, OR5AK1P, AC244489.1, C3orf80, FADS2B, RP11-408E5.4, CTD-2285G11.1, C5orf67, RSU1P3, FAM86B2, RP11-166N6.3, RP11-112J1.3, WHR1B, TTC4P1,
MBL1P, CCPG1, LILRA3, ADAM21, RP5-1173I20.1, SERTM2, ANKRD20A2P, RP11-340E6.1, RP11-605P22.1, SLC25A51P1, OR5G4P, ANKRD20A17P, AC007283.4, BP-2189O9.2, LMAN1L, RP4-809F18.1, RP11-844P9.2, MGAM2, PGA5, RP11-618M23.1, PDE4DIPP4, SLC22A4, NPIPA8, FDPSP4, MMP12,
AC008984.6, OR5AK3P, RP11-330M2.4, HOXA1, GTF2IP2, RP13-210D15.4, DAQB-331I12.15, HCAR3, VN1R33P, RP11-213G2.1, OR2A20P, PGA4, UBE2L2, RP11-131M6.1, SYT14P1, RP11-211N8.3, RTL1, IQCF5, RP5-1059H15.1, RP11-755J8.1, PPP1R2P6, H3-7, FAM153B, ZBTB45P2, RP1-152L7.5,
FRG2KP, RP11-307N16.6, CTC-490E21.12, C3orf86P, NRG1, SIGLEC22P, LILRA5, SERTAD4BP, FAM91A1, XXBAC-BPG181B23.6, CALHM6, KDM4D, CH17-472G23.1, FAM74A3, DPPA2P3, BMS1P17, FLVCR2, AGAP14P, TRIOBP, GRIFIN, FGF7P1, MPEG1, ATXN3L, SULT1A4, AC027682.1,
AC004840.8, IGFBP7, KIAA0040, WNT5A, SLC9C2, RP11-848G14.2, AC073464.7, GXYLT1P4, BAALC, ACKR5, RBMY2EP, FTCDNL1, ZP3RP, FOXD1, OR2A9P, OR4N2, CROCC2, RP1, ACSM4, RP13-228J13.10, RP11-266K4.1, RP11-551L14.4, RP4-758J24.4, ANKRD36P1, SIGLEC16,
MED28P8, SNX18P3, AC144568.4, EFR3B, RPL23AP32, AC008694.3, PELO, UBXN8, CPA4, TMEM191B, VEPH1, RP11-244E17.1, OR2A1, SERPINH1, OR8T1P, HCAR2, AOX1, KCNE3, KRT8P7, SATB2, PRR34, FAM153CP, CR848007.2, RP1-172H20.4, RP11-403P17.5,
AC007272.3, H2BP2, AC103563.4, HAPSTR1, AC009237.17, AC009238.7, PTEN, DLX1, CYP2G1P, VGF, CDC50CP, GNPNAT1, IGFN1, ANKRD18DP, LILRA1, GSTM1, CDRT15, RP11-250H24.2, PRSS51, KCNJ10, AP005242.1, TRPV5, OSTN, ANKRD30BP2, RNASE2,
LILRA6, CSAG2, RP3-369A17.2, TRNP1, ZNF267, FCGR1A, MGAT2, PPP1R2P2, SEPTIN14P19, ANKRD20A1, VASH1, TMEM200C, NAA60, CTC-312O10.2, DPY19L4, GUCY2EP, LBX2, UCN2, RP11-1280N14.3, RP11-218C23.1, POFUT1, SLC20A1, SELENON, ELOVL3, YTHDF3,
GOLGA2P11, OS9, CDH2, SMIM10L2B, BTG4, RAB40A, KCNE2, RP11-231C14.6, TAS2R12P, BP-2171C21.2, TAOK1, RP1-186E20.1, TMEM202, ALX1, PLOD2, RP11-10G12.2, H3P4, TCL1B, CYP4F25P, BP-21264C1.1, FOXE3, DUXAP8, RP11-368M16.7, TWIST1, TP53TG3GP,
RP11-741G21.1, RP11-403I13.4, ANKRD20A3P, FN1, NLRP10, PCSK6, ZNF560, YAP1, GRIP2, NBEAP3, ZNRF2P2, AC018755.18, DDN, TP53TG3D, DONSON, CCDC181, MLEC, RP11-58C22.1, ZFP92, NRCAM, ADAP2, DUXAP4, UHRF2P1, RPS10P14, CSAG3,
INSL6, STPG2, REP15, AC000095.12, RP11-822E23.6, SMIM10L2A, HMGN2P27, COL25A1, BX004987.1, RP13-512J5.1, RP11-231I13.2, BTNL10P, RP11-586K12.13, RPL23AP34, BMS1P21, PPP1R2P10, RP11-69H7.2, SEC22B, AC098826.5, RP11-144A16.3, SLC68A1, CADM3, OR5BA1P, RP11-403I13.9, TPTE2
